Disease: Osteoporosis with pseudoglioma
Species: Homo sapiens
Database: DisGeNET, all sources
UMLS: C0432252
Class: Disease or Syndrome

Score 0.3 or more (1):
LRP5

Score below 0.1, mostly text-mined (11):
- INPPL1 (inositol polyphosphate phosphatase like 1)
- LRP6 (LDL receptor related protein 6)
- SOST (sclerostin)
- FN1 (fibronectin 1)
- GSTP1 (glutathione S-transferase pi 1)
- LDLR (low density lipoprotein receptor)
- PTH (parathyroid hormone)
- FGF19 (fibroblast growth factor 19)
- TCIRG1 (T cell immune regulator 1, ATPase H+ transporting V0 subunit a3)
- TSPAN12 (tetraspanin 12)
- DDX53 (DEAD-box helicase 53)
